Structure: ABarpapaapp
Species: Caenorhabditis elegans
Database: WormBase anatomy annotations
Description: embryonic cell
Identifier: WBbt:0006075
Parent terms: is a embryonic cell

Genes expressed here (3):
- elt-6 (Transcription factor elt-6): WBPaper00004833
- hcp-3 (Histone H3-like centromeric protein hcp-3): uncertain, WBPaper00005281
- egl-18 (Putative transcription factor egl-18): WBPaper00004833 | enriched, WBPaper00061340

Genes expressed here: enriched, WBPaper00061340 (299):
adt-1, aha-1, ahr-1, alr-1, aqp-12, arl-13, arl-3, arl-6, arrd-2, asp-4, ast-1, attf-4, bam-2, bath-38, bbs-1, bbs-2, bbs-4, bbs-5, bbs-8, bbs-9, bmk-1, C01G10.15, C03A7.2, C04A11.2, C05E4.15,
C06A6.7, C06E7.4, C08F1.10, C16B8.4, C17E4.1, C17E4.19, C23F12.4, C24H12.1, C27A2.8, C30A5.10, C30A5.4, C40A11.4, C42D4.18, C43D7.8, C43H6.6, C44B11.1, C52A10.3, C56E6.4, C56G2.5, cah-6, cank-26, cav-1, ccb-2, ccep-135, ccep-290,
ccpp-1, cdh-12, cdh-4, cec-4, cec-8, ceh-43, ceh-57, ceh-58, che-10, che-11, che-13, che-2, clc-31, clec-197, cnd-1, crb-1, crb-3, ctsa-1.1, cutl-29, cyb-1, daf-10, daf-19, del-2, dro-1, dyf-1,
dyf-11, dyf-13, dyf-17, dyf-2, dyf-3, dyf-5, dyf-7, dylt-2, dzpr-1, E01A2.8, E02C12.11, egl-30, egl-43, egl-46, enee-1, F10E7.1, F13E9.11, F15D4.5, F23B12.4, F28H1.1, F30F8.5, F31D4.8, F32E10.5, F35D2.3, F38B7.3,
F38G1.3, F45E4.6, F46H5.3, F47G4.4, F48E3.9, F53A2.1, F53A2.3, F53C11.5, F54D5.5, F57A8.1, F59B10.2, famh-161, fbxa-81, fbxb-100, fbxb-29, fbxb-37, fbxb-42, fbxb-43, fbxb-44, fbxb-69, fbxb-77, fbxb-88, fbxb-98, fbxc-19, fbxc-29,
fbxc-50, fbxc-51, fkh-8, fmi-1, fmil-1, frm-2, fsn-1, gasr-8, gid-1, glc-2, H37A05.4, hex-2, hil-2, hil-3, hil-6, hil-7, his-24, hlh-13, hmg-1.1, hmg-1.2, hrpa-1, hsp-1, hsp-16.48, htz-1, hum-10,
ife-1, ift-139, ift-20, ift-74, ift-81, ifta-1, ifta-2, igcm-4, irx-1, jbts-14, K01F9.2, K04F10.2, K07C11.10, K07D4.4, kbp-3, knl-2, kola-3, lelo-3, lgc-20, lgl-1, lim-7, lin-17, lin-5, lron-3, M01B12.4,
M01D1.12, M01H9.4, M03E7.2, mab-20, maph-9, mapk-15, mec-6, mis-12, mix-1, mks-1, mks-3, mks-5, mks-6, mksr-2, mnk-1, mpst-7, mtm-5, nlr-1, noca-1, nphp-1, nphp-4, npr-29, nud-1, olrn-1, osm-1,
osm-12, osm-5, osm-6, pcmd-1, pdl-1, pha-1, phac-1, plin-1, pop-1, pqn-37, psd-1, ptc-1, ptr-25, R01H2.8, R04B3.2, R07E5.17, R12H7.4, R13A5.11, rab-10, rab-28, ral-1, rgs-9, rig-4, rig-5, riok-1,
rpi-2, rsa-1, sax-7, sgo-1, skr-19, skr-20, slcr-46.1, smrn-1, spe-58, spig-12, srd-3, srgp-1, srp-2, swah-1, swsn-9, syd-9, sys-1, T02G5.3, T06E6.10, T09B4.5, T16A1.10, T26A8.3, talp-3, tba-9, tbca-1,
tbcb-1, tctn-1, ten-1, tli-1, tmem-107, tmem-17, tmem-218, tmem-231, tol-1, tos-1, ugt-50, unc-129, unc-33, unc-53, unc-83, unc-86, vab-1, ver-3, W04A8.4, W10D9.1, wdr-31, wdr-60, xbx-4, Y102A11A.9, Y105C5B.20,
Y116F11A.1, Y11D7A.7, Y17D7B.10, Y17G9B.2, Y17G9B.8, Y37E11B.2, Y45G5AM.7, Y47G6A.32, Y50C1A.2, Y50E8A.5, Y53F4B.51, Y54F10BM.9, Y6D1A.1, Y75B8A.18, Y82E9BL.2, ZC13.2, zchc-1A, ZK1248.19, ZK682.7, ZK809.5, ZK813.5, ZK930.6, ZK973.11, ztf-1
